Gene list: disease
Organism: Homo sapiens
Source: Harmonizome dataset GAD Gene-Disease Associations
Set type: disease
Association: gene-disease associations curated from genetic association studies
Measurement: genetic association by data aggregation from genome-wide association and other genetic association studies
A disease is a disposition (i) to undergo pathological processes that (ii) exists in an organism because of one or more disorders in that organism. (Human Disease Ontology, DOID_4)

Genes (16):
- AGMAT (agmatinase (putative))
- TAF3 (TATA-box binding protein associated factor 3)
- TTN (titin)
- TNNI3K (TNNI3 interacting kinase)
- GSTT1 (glutathione S-transferase theta 1)
- MMP2 (matrix metallopeptidase 2)
- PDPR (pyruvate dehydrogenase phosphatase regulatory subunit)
- PTPRD (protein tyrosine phosphatase receptor type D)
- HLA-B (major histocompatibility complex, class I, B)
- INPP5B (inositol polyphosphate-5-phosphatase B)
- MTARC2 (mitochondrial amidoxime reducing component 2)
- THSD7A (thrombospondin type 1 domain containing 7A)
- OVOS2P (ovostatin 2, pseudogene)
- MMP9 (matrix metallopeptidase 9)
- NRAP (nebulin related anchoring protein)
- CCDC91 (coiled-coil domain containing 91)
